# Staurosporine

Organism: Homo sapiens
Source: DSigDB
Evidence: kinase inhibitor profiling, Kinome Scan panel

Targets (315):
- STK17B: Kd 21.0 nM
- MAP2K1: Kd 21.0 nM
- CDK19: Kd 190.0 nM
- DDR2: Kd 42.0 nM
- IKBKE: Kd 5.1 nM
- BMPR1B (bone morphogenetic protein receptor type 1B): Kd 170.0 nM
- FES: Kd 23.0 nM
- MAPKAPK2: Kd 880.0 nM
- PI4KB: Kd 460.0 nM
- PRKD3: Kd 18.0 nM
- STK38: Kd 56.0 nM
- EPHB6: Kd 210.0 nM
- MAST1: Kd 150.0 nM
- PAK6: Kd 0.57 nM
- PAK2: Kd 3.1 nM
- ULK3: Kd 1.2 nM
- CAMK1: Kd 27.0 nM
- EGFR: Kd 370.0 nM; Kd 600.0 nM; Kd 300.0 nM; Kd 270.0 nM
- CLK3: Kd 910.0 nM
- CDC42BPG: Kd 37.0 nM
- CDK14: Kd 160.0 nM
- EPHA3: Kd 27.0 nM
- AXL: Kd 6.8 nM
- DCLK2: Kd 73.0 nM
- NTRK1 (neurotrophic receptor tyrosine kinase 1): Kd 4.0 nM
- FGFR2: Kd 100.0 nM
- PHKG2 (phosphorylase kinase catalytic subunit gamma 2): Kd 0.14 nM
- SIK2: Kd 1.1 nM
- AURKB (aurora kinase B): Kd 19.0 nM
- PRKCD: Kd 1.5 nM
- KIT: Kd 22.0 nM; Kd 38.0 nM; Kd 0.6 nM; Kd 0.43 nM
- CAMKK1: Kd 0.039 nM
- MET: Kd 140.0 nM; Kd 130.0 nM; Kd 190.0 nM
- ULK1 (unc-51 like autophagy activating kinase 1): Kd 9.9 nM
- HCK: Kd 20.0 nM
- DYRK1B: Kd 28.0 nM
- PIP4K2B: Kd 77.0 nM
- IRAK1: Kd 40.0 nM
- MAP3K19: Kd 0.86 nM
- PIM3: Kd 0.51 nM
- STK35: Kd 140.0 nM
- JAK2: Kd 9.8 nM
- ERBB2: Kd 190.0 nM
- MATK: Kd 260.0 nM
- DYRK1A: Kd 4.0 nM
- CSNK1A1 (casein kinase 1 alpha 1): Kd 970.0 nM
- LYN: Kd 40.0 nM
- RPS6KB1: Kd 1.3 nM
- SGK3: Kd 3.4 nM
- INSR: Kd 110.0 nM
- DSTYK: Kd 11.0 nM
- PRKACB (protein kinase cAMP-activated catalytic subunit beta): Kd 29.0 nM
- HUNK: Kd 620.0 nM
- MAPKAPK5: Kd 270.0 nM
- MAP4K5: Kd 18.0 nM
- KDR: Kd 220.0 nM
- CSNK2A2: Kd 230.0 nM
- SNRK: Kd 90.0 nM
- PLK4: Kd 0.77 nM
- YES1: Kd 52.0 nM
- GRK7: Kd 0.86 nM
- FYN: Kd 33.0 nM
- CDK7: Kd 45.0 nM
- LATS2: Kd 17.0 nM
- CDK4: Kd 20.0 nM; Kd 50.0 nM
- STK26: Kd 140.0 nM
- PRP4K: Kd 220.0 nM
- FGFR1: Kd 90.0 nM
- EPHA1: Kd 300.0 nM
- CLK4: Kd 9.6 nM
- MST1R: Kd 400.0 nM
- NEK2: Kd 750.0 nM
- ACVR1B: Kd 680.0 nM
- EPHA6 (EPH receptor A6): Kd 290.0 nM
- STK39: Kd 130.0 nM
- EIF2AK4: Kd 16.0 nM
- MAPK8: Kd 220.0 nM
- PDPK1: Kd 1.7 nM
- EPHA4 (EPH receptor A4): Kd 290.0 nM
- LRRK2: Kd 0.39 nM; Kd 3.1 nM
- MAP3K13: Kd 210.0 nM
- PKN1: Kd 1.3 nM
- IKBKB: Kd 31.0 nM
- PTK2B: Kd 3.5 nM
- STK16: Kd 270.0 nM
- CSNK1E: Kd 73.0 nM
- MAPK12: Kd 42.0 nM
- MARK2: Kd 0.7 nM
- PRKCI (protein kinase C iota): Kd 26.0 nM
- GRK1: Kd 0.97 nM
- CLK2 (CDC like kinase 2): Kd 8.2 nM
- MINK1: Kd 1.0 nM
- CDK17: Kd 96.0 nM
- ITK: Kd 19.0 nM
- MYLK4: Kd 470.0 nM
- SBK1: Kd 3.2 nM
- STK3: Kd 0.18 nM
- ABL2: Kd 110.0 nM
- SLK: Kd 0.024 nM
- TAOK3: Kd 0.22 nM
- STK17A: Kd 14.0 nM
- LTK: Kd 37.0 nM
- CSF1R: Kd 12.0 nM
- FLT3: Kd 0.22 nM; Kd 2.1 nM; Kd 2.4 nM; Kd 3.3 nM
- PAK5: Kd 1.2 nM
- STK32B: Kd 98.0 nM
- NUAK1: Kd 4.4 nM
- MAP4K1: Kd 4.3 nM
- BRSK2: Kd 3.5 nM
- NTRK2 (neurotrophic receptor tyrosine kinase 2): Kd 3.8 nM
- CAMK1D: Kd 1.1 nM
- MAP3K11 (mitogen-activated protein kinase kinase kinase 11): Kd 20.0 nM
- PRKD2: Kd 72.0 nM
- SRPK2 (SRSF protein kinase 2): Kd 67.0 nM
- ZAP70: Kd 44.0 nM
- SRMS: Kd 740.0 nM
- CHUK: Kd 5.8 nM
- NUAK2: Kd 0.086 nM
- CDK15 (cyclin dependent kinase 15): Kd 260.0 nM
- HIPK3: Kd 75.0 nM
- MYLK2: Kd 61.0 nM
- RET: Kd 15.0 nM; Kd 12.0 nM; Kd 28.0 nM
- PLK3: Kd 910.0 nM
- CDK5 (cyclin dependent kinase 5): Kd 84.0 nM
- AURKA: Kd 17.0 nM
- PDGFRA: Kd 10.0 nM
- PRKD1: Kd 27.0 nM
- IRAK3: Kd 13.0 nM
- MAP3K15: Kd 2.5 nM
- GSK3A: Kd 140.0 nM
- SBK3: Kd 25.0 nM
- RPS6KA5 (ribosomal protein S6 kinase A5): Kd 890.0 nM; Kd 42.0 nM
- PRKAA2: Kd 12.0 nM
- CAMK2B: Kd 1.3 nM
- CAMK2A: Kd 0.16 nM
- IRAK4: Kd 1.7 nM
- MAP3K9: Kd 10.0 nM
- FER: Kd 24.0 nM
- TIE1: Kd 65.0 nM
- RIOK3: Kd 76.0 nM
- PRKCE: Kd 0.25 nM
- MAP4K3: Kd 8.2 nM
- OXSR1: Kd 440.0 nM
- DAPK1: Kd 1.4 nM
- ERN1: Kd 21.0 nM
- CDKL5: Kd 340.0 nM
- CDC42BPB: Kd 42.0 nM
- SYK: Kd 14.0 nM
- RIPK4: Kd 110.0 nM
- MARK4: Kd 5.4 nM
- CIT: Kd 340.0 nM
- MAPK15: Kd 35.0 nM
- SRPK3: Kd 73.0 nM
- CAMK2D: Kd 0.32 nM
- TLK2: Kd 16.0 nM
- PRKG2: Kd 16.0 nM
- NLK: Kd 220.0 nM
- FLT4: Kd 28.0 nM
- LIMK1: Kd 480.0 nM
- RIOK2: Kd 390.0 nM
- MAP3K5: Kd 110.0 nM
- PRKCQ (protein kinase C theta): Kd 8.5 nM
- MELK: Kd 33.0 nM
- MYO3A: Kd 500.0 nM
- DDR1: Kd 19.0 nM
- STK11: Kd 61.0 nM
- PLK2: Kd 200.0 nM
- MUSK: Kd 86.0 nM
- ULK2: Kd 0.79 nM
- NEK1: Kd 860.0 nM
- CAMK4: Kd 41.0 nM
- ALK: Kd 32.0 nM
- PTK2: Kd 64.0 nM
- AURKC: Kd 23.0 nM
- EPHA7: Kd 630.0 nM
- MKNK1: Kd 170.0 nM
- DAPK3: Kd 1.0 nM
- ROCK2: Kd 0.24 nM
- CDK18: Kd 270.0 nM
- MAP2K4 (mitogen-activated protein kinase kinase 4): Kd 70.0 nM
- IGF1R: Kd 210.0 nM
- STK32A: Kd 13.0 nM
- TYK2: Kd 56.0 nM
- MAP2K7: Kd 30.0 nM
- BTK: Kd 210.0 nM
- GAK: Kd 17.0 nM
- CSK: Kd 330.0 nM
- TNK2: Kd 16.0 nM
- STK38L: Kd 28.0 nM
- PHKG1: Kd 0.65 nM
- MAP3K6: Kd 260.0 nM
- CILK1: Kd 16.0 nM
- TAOK2: Kd 12.0 nM
- SRC: Kd 86.0 nM
- EIF2AK2: Kd 360.0 nM
- MYLK: Kd 15.0 nM
- MAP2K5: Kd 2.9 nM
- ROS1: Kd 30.0 nM
- TYRO3: Kd 280.0 nM
- LCK: Kd 30.0 nM
- AKT3: Kd 170.0 nM
- CSNK2A1: Kd 940.0 nM
- CDKL1: Kd 330.0 nM
- BMX (BMX non-receptor tyrosine kinase): Kd 170.0 nM
- PKN2: Kd 2.5 nM
- NTRK3: Kd 17.0 nM
- RPS6KA4: Kd 120.0 nM
- PAK1: Kd 0.57 nM
- MAP3K10: Kd 52.0 nM
- CHEK1: Kd 3.2 nM
- PIM2: Kd 1.9 nM
- ANKK1: Kd 270.0 nM
- BMP2K: Kd 5.6 nM
- FGFR3: Kd 310.0 nM; Kd 88.0 nM
- MAPK10: Kd 110.0 nM
- DAPK2: Kd 1.6 nM
- PRKCH: Kd 4.8 nM
- MAP2K2: Kd 28.0 nM
- PRKAA1: Kd 3.7 nM
- SIK3: Kd 0.46 nM
- MAP4K2: Kd 8.8 nM
- MAP3K2: Kd 2.4 nM
- MKNK2: Kd 17.0 nM
- TXK (TXK tyrosine kinase): Kd 230.0 nM
- MARK1: Kd 4.0 nM
- PIK3C2G: Kd 430.0 nM
- CSNK1A1L: Kd 250.0 nM
- AAK1: Kd 1.2 nM
- CDK8: Kd 510.0 nM
- CDK16: Kd 24.0 nM
- CASK: Kd 19.0 nM
- PRKX: Kd 13.0 nM
- RPS6KA1: Kd 43.0 nM
- HIPK4: Kd 390.0 nM
- DCLK1 (doublecortin like kinase 1): Kd 110.0 nM
- TBK1: Kd 0.89 nM
- STK32C (serine/threonine kinase 32C): Kd 310.0 nM
- MAPK13: Kd 240.0 nM
- ACVR1: Kd 470.0 nM
- CAMK2G: Kd 0.55 nM
- AKT2: Kd 44.0 nM
- BRSK1 (BR serine/threonine kinase 1): Kd 26.0 nM
- PDGFRB: Kd 1.8 nM
- JAK1: Kd 6.1 nM
- PRKACA: Kd 19.0 nM
- ROCK1: Kd 0.28 nM
- INSRR: Kd 81.0 nM
- MAPK9: Kd 910.0 nM
- MAP3K1: Kd 350.0 nM
- GSK3B: Kd 69.0 nM
- FGR: Kd 17.0 nM
- ERBB4: Kd 770.0 nM
- NIM1K: Kd 140.0 nM
- HIPK2: Kd 190.0 nM
- MAP3K7: Kd 67.0 nM
- CSNK1G2: Kd 780.0 nM
- STK33: Kd 1.8 nM
- FLT1: Kd 150.0 nM
- CDC42BPA: Kd 57.0 nM
- LATS1: Kd 42.0 nM
- MAP2K6 (mitogen-activated protein kinase kinase 6): Kd 3.4 nM
- CDK9: Kd 100.0 nM
- MAP4K4: Kd 24.0 nM
- STK24: Kd 120.0 nM
- DYRK2: Kd 250.0 nM
- TEK: Kd 140.0 nM
- CAMKK2: Kd 0.16 nM
- PLK1: Kd 190.0 nM
- ABL1: Kd 36.0 nM; Kd 37.0 nM; Kd 18.0 nM; Kd 23.0 nM
- STK10: Kd 0.037 nM
- TNK1: Kd 2.5 nM
- PIM1: Kd 3.2 nM
- RPS6KA3: Kd 69.0 nM
- CDKL2: Kd 510.0 nM
- GRK4: Kd 37.0 nM
- STK25: Kd 110.0 nM
- BLK: Kd 15.0 nM
- STK4: Kd 0.19 nM
- PAK3 (p21 (RAC1) activated kinase 3): Kd 7.1 nM
- SIK1: Kd 2.2 nM
- TLK1: Kd 27.0 nM
- CDK2: Kd 7.0 nM
- MERTK: Kd 6.4 nM
- PRKG1: Kd 32.0 nM
- AKT1: Kd 20.0 nM
- PIK3CA: Kd 400.0 nM
- TSSK1B: Kd 24.0 nM
- CAMK1G: Kd 23.0 nM
- MARK3: Kd 3.0 nM
- FGFR4: Kd 250.0 nM
- RPS6KA2: Kd 8.9 nM; Kd 190.0 nM
- CDK13: Kd 70.0 nM
- DMPK: Kd 3.5 nM
- RIOK1: Kd 130.0 nM
- TNIK: Kd 4.7 nM
- SRPK1: Kd 5.5 nM
- NEK5: Kd 810.0 nM
- RPS6KA6: Kd 18.0 nM
- PAK4: Kd 6.3 nM
- PIP5K1A: Kd 43.0 nM
- JAK3: Kd 12.0 nM
- TAOK1: Kd 0.45 nM
- TNNI3K: Kd 1000.0 nM
- TTK: Kd 61.0 nM
- EPHB1: Kd 240.0 nM
- CHEK2: Kd 74.0 nM
- TESK1: Kd 320.0 nM
- CDK3: Kd 30.0 nM
- CLK1: Kd 32.0 nM
- EPHA5: Kd 95.0 nM
- MYO3B: Kd 300.0 nM
- EPHA8 (EPH receptor A8): Kd 190.0 nM
- MAP2K3: Kd 5.0 nM
- FRK: Kd 45.0 nM
- DCLK3: Kd 17.0 nM
